# MXI1 (part 4 of 4)

Organism: Homo sapiens
Source: Harmonizome dataset ENCODE Transcription Factor Targets
Set type: transcription factor
Association: target gene-transcription factor associations by binding of transcription factor near transcription start site of gene
Measurement: transcription factor DNA-binding by ChIP-seq

MAX interactor 1, dimerization protein. Expression of the c-myc gene, which produces an oncogenic transcription factor, is tightly regulated in normal cells but is frequently deregulated in human cancers. The protein encoded by this gene is a transcriptional repressor thought to negatively regulate MYC function, and is therefore a potential tumor suppressor. This protein inhibits the transcriptional activity of MYC by competing for MAX, another basic helix-loop-helix protein that binds to MYC and is required for its function. Defects in this gene are frequently found in patients with prostate tumors. Three alternatively spliced transcripts encoding different isoforms have been described. Additional alternatively spliced transcripts may exist but the products of these transcripts have not been verified experimentally. [provided by RefSeq, Jul 2008] (NCBI Entrez Gene Database, 4601)

Genes, continued:
MIR4479, MIR4692, MED20, HEATR3, ENDOV, MECR, MIR4521, MIR2861, PGF, EPB41L4B, ABCB8, JAK2, PCOLCE2, POMGNT1, DNAJB4, MIR1915, OLMALINC, MIR9-2, LHX2, DHRS4-AS1, DOCK7, LOC339529, ARHGEF28, FCRLA, HTR7P1,
FTO, GOLIM4, AMZ1, NPHP3-AS1, PML, ACVR1C, MIR3190, MAP2K4, CCDC38, ADARB2, LIMS1, FLNB, PDE4DIP, CINP, EFR3B, ANAPC7, HBEGF, DAB2, DOK5, LOC151174, SACK1E, EXOC8, ATP6V1G2, MIR499A, IFRD1,
LIMCH1, EXOC1, HGH1, NOM1, MAN2B1, FAM149B1, MIR4309, MIR641, MARVELD1, PET117, MIR4648, LOC285074, MRPL37, CES2, PCSK6, ISCU, AARSD1, CNPY2, COMMD10, KLHL13, BRD4, PNPT1, FAM193B, PIP5KL1, MEMO1,
FAM120C, CD101, NUAK2, ACOT12, MACIR, NECAB1, MTHFD2, MIR3180-5, NSUN3, NUP210, CUL1, NKG7, C1QTNF2, CCDC190, PLIN5, AKR1C1, KLC2, HLA-A, LILRB1, C17orf100, ABHD4, PPP1R42, H6PD, KCNIP2, P3H3,
NAAA, IRF7, CCN3, SACK1A, KRT19, MMRN2, NKIRAS2, NT5C1A, DUSP28, CNOT11, ADAMTSL3, PRDX2, ANAPC1, EIF2B1, HTT, ALDH1L1, BRINP3, LGI4, LOC285484, ENTPD7, FBXO24, CLNK, BAGE5, MTO1, IL4R,
DLG2, LINC02897, ICOSLG, ASB3, NOCT, CIC, MRPS28, PLTP, FGFBP1, ATXN7, FECH, INTS4, ADGRL2, BET1L, DENND5A, ALG1L1P, ATP5MG, DCHS1, GMNC, BANP, PCLO, FLCN, FAM114A1, MZB1, ABCE1,
KIF26A, IGBP1, MTG1, IL6R, ETV1, ENTPD4, ENO3, PGBD1, PRXL2B, HYCC1, CHST4, NUMA1, OSGEPL1, MYL12B, HRNR, AQP10, POLR3A, FAM3C, CORO1B, MRPS24, CNKSR3, GPR162, MIR132, MCEE, PRICKLE1,
CDH17, DUSP13B, NIP7, BRPF1, LGALS3, ANKRD33, LMNB1, LAYN, GRIN1, GNA14, AHR, BIK, CTXN2, MIR4429, PLEC, NR2F1, HAUS1, KLHL12, PGRMC1, FGFR1, MAST4, CLOCK, HECTD2, AHNAK, CHIC2,
PAF1, ESYT1, POGLUT3, IER2, LDHAL6A, PDCD6, NUDT14, AP3S1, LAMTOR5, HIC1, ELAPOR1, CREB3L1, KREMEN1, MREG, MARCHF5, GPR26, FAM50A, FGF12, CETN2, GART, PKD2, FOXS1, ANKIB1, IFFO2, ENHO,
BOLA1, PPM1A, PPID, DHX33, HEG1, KIFBP, MARK2, ACRBP, IGSF1, GP2, JMY, DOLPP1, CA13, KDF1, MIR4663, FHAD1, H3C13, BIRC6, NIPA2, IRAK1, H2BC11, BMPR1B, CIP2A, MIR4741, LRRC14B,
DNAJC19, OVCA2, MASP1, HAGHL, MIR600, LPAR6, CGREF1, ECE1, IFFO1, LOC344967, MTG2, GCNT1, DLX4, MPEG1, ADGRG7, NIPSNAP3B, MFF, LRFN4, KIF2C, HNRNPH2, MIR1281, MIR4734, PBX4, RPP38-DT, GLIPR2,
COX6A1, NUCB2, GTPBP8, BTD, MIA2, NAT14, MIR34C, CACTIN-AS1, CNGA3, MIR4659B, MIR4797, NUP43, NEIL3, GYS1, LHX1, POU6F2, ADCY3, ELP1, COA7, CLUL1, LSMEM1, AP3B2, DPF2, COL9A2, FAM8A1,
ASXL2, GAS2, CIDECP1, RIPOR3, HSPBAP1, MFAP1, MYO6, ARPC4-TTLL3, NPR2, PPM1M, GPR61, ERP44, GRID1, CLIC2, CHMP4A, ARMC2, COMMD6, PPM1D, GPATCH11, DHX32, PRKY, CPN2, FAM218A, KBTBD4, CCZ1B,
CACNG7, MYG1, BLTP2, CACNB2, GNG7, NFKBID, CRELD1, ATP5MC3, FKBP4, PDCD11, DOK7, LOC100128531, ATG4D, CHFR, FBXO9, IDH1, GPR183, FGFBP3, PPP1R35, LILRB4, GHRL, CHMP6, FBXO16, AGTR1, GSDME,
FGF20, ADCK1, PIGY, PLA2G15, AP1B1, ALDH9A1, HOOK2, PARVG, CRIM1, NF2, JADE2, NIBAN3, PCSK9, EPS15, NFKBIL1, ANKRD6, MOB2, HAP1, PPHLN1, MTMR14, ITLN2, NUMBL, ATP2C1, AP3D1, TENT5C,
LIN28B, ADAMTS4, CCAR1, ACTL6A, H3C8, CARD8-AS1, ARHGAP11A, EFCAB11, BUD13, MEOX1, ANKRD34A, KCNAB3, ARID1B, MIR4434, ALX4, MYCBP, CCT6A, POLR2F, CELSR1, GPR88, EFNA5, AP1M1, DDIT4, ENY2, LMBR1,
MIRLET7I, PMVK, KLKP1, MPDU1, EIF2AK4, CTTN, GATAD1, HOXB6, CDCP1, CXCL5, GSTO2, BCKDHB, PCMT1, VIRMA, CCDC107, GCHFR, LOC440117, APOA1, DLL3, MIR4655, COL5A3, CAMK1, NEU3, EVI5L, FUS,
FTX, LOC728739, IL27RA, GOT1, C11orf21, BICDL3P, EIF2S3, MME, G6PC3, APCDD1, ARHGAP6, HEATR1, EIF2AK2, HDHD3, ELAC1, ACTA2, ARFIP2, DCHS2, MIR129-1, MRTO4, BCL7C, LOC286059, FTCD, NRG2, NYAP1,
PER2, LRP3, DNAAF8, HYMAI, CASKIN1, PCDH9, MIR4678, ATPAF1, NRON, GOLGA7B, LOC100499484, NDUFA13, MIR4426, MLKL, PCNX1, ESAM, COL4A6, DHDDS, MIR4420, POLR3F, INSM2, CD44, CPLANE1, MIR4287, ITPA,
HSD17B4, KTN1-AS1, MS4A1, CXorf65, DCAF15, DRG2, IL18, PLXNA3, ETV7, KIF26B, CXCL16, DIDO1, CMTM2, LOC100652770, MYADML, SLC49A3, CORO1A, LOC100129027, FRAT1, PNPLA7, ARNT, EGLN1, HAS2-AS1, CHTF8, HS6ST1,
CLIC5, GYPC, MIR511, FBXL3, NUP62CL, KBTBD2, DIRAS2, MROH8, OCM, CRIPT, MIR301B, ANP32A, CCRL2, ESPNL, DR1, FAM76B, MINK1, NEDD8, ESRRG, ADD1, MEF2A, NRG3, AP1S1, LRRC69, TOP6BL,
CD109, DERL3, CREG1, BDP1, LRRK1, ENOPH1, LDHC, MIR18A, DBH, AASS, STMP1, NFATC4, LOC100505767, KCNQ3, DIPK1A, CYP27A1, DEDD, CLCC1, CEP350, PPP2R2D, MIR125B2, COX6A2, HGSNAT, DELE1, JAG1,
AFDN, C11orf24, ADORA2B, NRXN2, ATN1, DAP, ACTRT3, CAMTA1, H4C12, MTM1, IMMT, OGDH, MYO18A, LETM1, MIR663A, DMRTA1, BYSL, BNC2, PHIP, CHRM4, LRRCC1, PAG1, PAX5, AQR, GBP2,
MIPEP, H2BC18, HIVEP1, ATG13, DGCR6, PIM1, LYPD6B, FIBP, FN1, CHAF1A, PEX5, DNAJB14, LRP12, MIR22, MYRF, PIK3AP1, PILRB, COL11A1, ABCA2, JMJD8, CIAO3, MESTIT1, HBP1, FEM1C, MILR1,
FAM81A, DBP, AGAP11, CTDSP1, CDKN2AIP, FOXO4, PRKDC, DPEP3, MORN5, DECR2, EMC7, CCDC18, LRRN1, CLDN3, NUP98, FST, DRC10, AK9, FBLN1, PRAF2, KCNK6, CD320, LMTK3, EFCAB10, MIMT1,
INIP, CBX4, HDGFL3, LOC100287010, ACADVL, NECAB2, EPB41L4A-AS1, DAND5, DDX31, CCDC122, HAUS8, ANKRD20A11P, PMM2, KPNB1, GABARAPL1, MED1, FAM124A, PLA1A, ODF2, MIR3663, CELF4, CLDN6, DTX3, GSK3A, DCAF12,
DENND1B, PCNX4, MIR23A, MDGA2, FGFR4, KCNJ8, PCYOX1L, MAU2, KATNB1, DLD, NACA, DRC3, PPRC1, INSRR, ABCA5, LOC643201, PAN3, MYLK4, CCDC142, AHCY, HOMER3, JPT1, GDPD2, NDUFS2, CCND1,
IRF5, LOC100289230, ADSL, ACP5, RTL8C, LRRC8C, MDC1, ALCAM, FLJ42351, CAMKV, ADAM1B, CSAG1, GANAB, EEF2KMT, MEPE, NFKBIA, GJB6, GPSM3, PHF2, MTERF1, GHITM, IFT88, HBQ1, MCM8, PPAN-P2RY11,
CYTH1, AEBP1, CR1L, BLK, NEUROD1, CAMKMT, KLHL41, HEATR5A, CACFD1, LINC02860, EYA1, AIG1, EIF2AK1, GCFC2, LEF1, CENPS, GATC, IRF2BP1, IP6K3, SRARP, PLBD2, C10orf95, LRP8, CECR3, GABBR2,
GTF3C4, MYL6B, ARHGEF7, NSUN4, GOLGB1, MRPL28, HOXA11-AS, FABP3, CCDC85C, MIR4277, BAG4, DAAM1, CIBAR1, GPM6B, ANGPT1, IL12A, FRMD4B, FBXO2, CHN1, FIS1, ANGPTL5, FAM86DP, LRRK2, MAD2L2, MON1A,
AGK, FOXRED1, MYBL2, OGFRL1, GRB2, CSNK2A1, GMPR, DDT, FOXK1, IRX2, NOMO3, KNDC1, DLL4, F8A1, NXF1, MMD, METTL26, PIEZO2, LARP1B, CIBAR2, DNLZ, HS1BP3, GPS1, CEP97, NEU1,
LOC220729, JOSD2, INTS5, LOC100270804, KAT2B, ATP9A, CHST12, LOC283693, POC5, CHD7, CEP68, FGFR1OP2, FCRL4, CCR5, HMCES, PDK2, B3GNT7, THAP12, GLMN, MTSS1, GRK6, COPG2, BCL10, NEGR1, PPP3CC,
HECTD1, CREBZF, MAGOH, ADAM12, DHRS12, NOLC1, PCDHGC3, ESM1, FAXDC2, NEAT1, MRPL30, GABBR1, PRCD, CD3E, GHDC, COG5, CIBAR1-DT, ERVFRD-1, MAGI1, H2AC12, GJD2, GPR12, H2BC26, MISP, MDP1,
CD48, A2M, ASXL1, PHYKPL, NGEF, POLR2J4, MIR29A, DENND6A, NOSTRIN, CD79B, DNASE1L3, AMIGO1, MAP7, COPS4, ARMCX4, C1orf21, MIR3193, BAG1, HNRNPKP3, NBPF15, METTL22, HSPA14, CALM1, NRDC, HAR1B,
PEG10, IZUMO2, DSC2, IGDCC3, BEX4, PKD1L3, P2RX3, IRAK3, LOC389705, HAR1A, LOC730668, KCTD2, STUM, OXCT1, TMEM273, OR2B11, AP5M1, ARHGAP22, HNRNPK, CFAP44, MAP3K3, DNAJA1, PEX13, C8B, AP5Z1,
OGDHL, LOC654342, PDE4B, BRWD3, MPHOSPH10, CCDC116, PIGZ, AXIN2, ACO2, MICOS13, AHCYL2, ENTREP1, BAK1, NSUN6, CTSA, PDE8A, ATXN2, FUT7, ALG12, GLTPD2, CMSS1, ACTR10, BIN1, FGD1, ARHGEF9,
AFF4, HULC, PAK1IP1, HIP1, MTNAP1, ALPK3, AMIGO2, LOC729970, NRARP, LSM10, CDCP2, NIT2, KCMF1, PEBP1, LCP1, BRWD1, KRTCAP3, CPEB1, LOC146513, LINC00235, FAM184B, COL18A1-AS1, EDIL3, C11orf68, PODXL,
CEP131, NAMPT, PPP1R27, CLEC2B, CLCN2, PEX6, EVI2B, F10, CIITA, MIR4513, MRPS18A, LOC389247, SLC66A1, CLSTN2, GLDC, PPFIA3, INO80, ABHD1, CFAP90, DMPK, MST1R, D2HGDH, CALM2, PCBD2, AIFM3,
CYSTM1, BAMBI, HS3ST3A1, MYEF2, CYP3A43, BCL2L12, MLPH, YWHAH-AS1, NFATC1, LRRC28, NT5DC2, HFM1, COL5A1, CNTD1, PRKD2, CDCA8, CSK, CNTN2, SANBR, CDS1, F2R, ENTREP2, NFKBIB, CA10, KRR1,
KY, LLGL2, CDKN2C, POLD4, LAMB1, ATG4C, MIR345, NFATC3, BAX, SPINDOC, PEX7, MAPK9, ARHGEF11, AHSA1, FXYD6, CHI3L1, MRPL42, CDC25A, MIR3655, HPSE2, HOTAIR, CCDC112, LINC00115, HPVC1, LOC645513,
GMFG, ASCC2, KLHL3, MRE11, ACBD3, NINJ2, IARS1, TLE5, HS3ST2, AEBP2, IFT20, NKX3-1, CAMK4, CYP3A5, HHEX, HABP2, PPP5C, BMS1, LINC00092, RMP64, BRMS1, CATSPER2, ANKRD45, DOCK11, EID1,
CENPP, LOC100506207, AKAP17A, TMEM277P, ATOSA, ATP5MF-PTCD1, MTMR4, HNRNPU, TASOR2, ARHGEF26-AS1, MIR4461, TLCD3B, MNAT1, LOC389033, MIGA2, P2RX6, FLJ37035, PAFAH2, PDCL, ANKRD18DP, LDLRAD4, C16orf54, NUDCD3, KANSL2, AGL,
CTNND2, NBR1, FZD2, KAT6A, LGALS3BP, CDC40, EHHADH, MRPL20, PDIK1L, MLST8, NDUFA7, PA2G4, NIPSNAP2, GABRG3, OGFR, CWC25, PIGU, MAPK8IP1, CCNG1, ATP8B2, CPB2, CGGBP1, MCM7, NEU4, NRBP2,
LOC284009, FGGY, PARP9, LINC02716, BSG, MNS1, DOCK3, HOXD1, PLCB4, AP2B1, GP6, ADAMTS19, GCOM1, COX4I1, COX14, FCRL1, MTMR12, MEIG1, CCNP, FUCA2, ANKRD18B, ELP3, CORO2B, PPP4R1L, LUC7L2,
PABPN1, MIR4801, CREB3, ATG16L1, NUDT5, MEOX2, LCN10, DAPK3, KIAA1143, LRP4, NDUFB7, DHFR, C10orf67, CCND3, GAL3ST2, CDK11A, AP4B1, MIR326, AMHR2, DHRS1, MTMR9LP, PEG3, P2RX5, GALNT1, GOLGA8A,
MIR4679-1, MIR4658, DEUP1, NUDT15, GBP6, MIR4449, ANO5, LOC145783, LIN28A, AS3MT, COL7A1, C1QL2, CACNA1G, EMILIN1, GSR, MLF2, MIR4462, NDUFAB1, KLHL22, PANK4, IRF1, HELQ, ID2B, BAZ1B, FLJ40194,
FBXW2, AKAP10, H1-10, MRPS14, PCMTD1, C9orf78, CLEC16A, DMKN, OTUD3, PRIMPOL, ADM, PAIP2, FEV, PRKAG1, FMNL1, HIBCH, HBA1, GNPDA2, CD151, CCT8, CPNE8, JPH2, ATAD1, GCLM, CDC73,
MGC16275, DERA, CYBRD1, ABHD17B, HMGN3, GNL3, HOXD4, IFI27L2, WDR97, CPEB2, C5orf24, MAP4K2, PIANP, ACSL6, MYBBP1A, ACOT7, MON1B, NFU1, MAL2, NIPAL2, OSR1, MAP1LC3C, PM20D2, DHRS13, MAGEH1,
ERI3, IGDCC4, MRPS35, IKZF5, IL12B, DSC3, FLJ16779, GRK5, FAM50B, LOC729609, COG2, DERL1, PHF20L1, DDIT4L, FBXL9P, JDP2, MIR155, GGT1, ABHD5, HOXA10-HOXA9, DGCR6L, LPP-AS2, OSTF1, ACTR1A, ACOT9,
HMMR, EIF5B, MARK2P9, MIR137, MSANTD3, KRT17, EXPH5, OSTCP1, NMNAT3, BECN1, CAPN11, LOC100287944, CPXM1, LZIC, DBN1, KDM3B, PFN1, NRTN, JADE1, CBX3P2, LRWD1, NUDT16L2P, POLD3, LY6K, H2BC3,
DIRC3, POGLUT1, LSM2, CLCN5, OTUD7B, CMTM4, CXXC5, IRS1, CFAP57, ICAM4, NEK8, ADAMTSL5, PAXBP1, COMMD9, CLIC4, CCNT2, MCF2L-AS1, ITGAX, DLST, CHPF2, MIR4756, GTF2H2, LINC00487, ADAT2, LARP1,
ECEL1P2, NUP62, TMT1B, CYB561, ANKRD40CL, CD81, ECI2, ERP29, NUF2, POU3F2, GRB7, CUTC, PPIF, LOC100506844, ARPC1A, FRMD6-AS1, CNPY3, PEX19, CIT, LSR, NALF2, CLDN23, ANKRD34C, DPYSL4, FOXRED2,
CHN2, GSTM3, CAPN2, LOC439994, GBGT1, PNRC2, CBLL1, PPP1R3G, IFNLR1, NANOS1, EXTL3, NOP14-AS1, CCNQP1, CDC42EP5, SPRING1, DLX1, MISO1, NT5C3A, G2E3, HDHD5-AS1, PRKACA, IL2RA, PELI1, ARSD, N4BP2L1,
FXYD6-FXYD2, CARD10, CDK2, NRROS, DSN1, OPRK1, ALLC, CSNK2B, PON2, BBS5, CHRAC1, NFAM1, MIR491, MSRB1, KDM1A, CDS2, PHB2, FGA, ARCN1, HERC5, ADARB1, NRXN1, FBXO41, HMGCR, OTUD5,
S1PR3, LOC643387, ANKRD36B, FRS2, LOC731424, C8orf76, FUT6, FOXO3, LLPH, MYBL1, CWF19L1, CAPN14, NTRK2, LTBR, CD46, BMPR1A, MIR4733, PDS5A, C8G, ECD, C2CD4D, APOBEC1, FYCO1, GBX2, BRCA1,
FBLL1, FOXM1, NCBP2, HDGFL2, NR4A2, ETS1, KIF14, LRP6, KIF3C, MOB3B, FIG4, MIEN1, CYTH4, CFP, MIR1470, MAP4K3, EEF1D, ATXN2L, HDGF, ACAA2, BTK, CTSF, LINC00324, BCL2L1, PNMA2,
NPBWR2, DNAAF19, HRCT1, HPDL, TSLIG2, DCX, LOC100288846, OBSL1, MMP14, KIRREL3, AGPAT4, ANKRD13A, PEX11A, POLDIP3, FOXQ1, FBXO17, EPM2A, GTF2H2C_2, LOC100507600, ARMC5, NATD1, ADAMTS13, FBXL19, LRTOMT, CCT6A3P,
FAM161B, ELAVL1, KMT2D, SAMTOR, FAU, HMGN2, CFAP73, NFKBIE, NEDD8-MDP1, TSPOAP1, LOC100294362, MRPL4, LOC100129931, HLA-DRA, LOC283922, LOC284950, BOLA2, KRT80, FUNDC1, MAP9, LOC400655, CACNA1S, COPZ1, HCCS, DNAJC1,
BRI3, NR1H2, FAM53B, MIR320C1, NQO2, GPD2, AKAP19, GPX3, EXOSC2, ENTREP3, GAS6, MIR497, BEND6, CENPQ, LYAR, CYSLTR1, PIK3CA, FRZB, HINT1, FLYWCH1, LRRC3, OR8B2, NHLRC4, EPN2, G3BP1,
ERMARD, LOC200726, GLB1L2, KCNN3, CNBD2, PRNP, COL27A1, NOL6, EFHC2, BTN3A3, IL13, LACC1, CCR10, BCL6, HLA-E, PCM1, NOC4L, ASTL, PIK3R2, ATE1, MANSC1, COL6A3, NOPCHAP1, CD37, POT1,
PLLP, FBXO42, CRY2, PPM1L, NUDT13, LOC100507194, B3GAT2, LCN8, GH1, DLL1, FASTK, MYOD1, C1orf216, MIR632, MKI67, DGAT1, KLHL7, MAPKAPK2, MRPL24, MAPRE1, GSPT2, PPAT, MIR1292, ARMCX1, HYAL2,
AIFM1, GLRA2, LDB3, EFHC1, COL5A2, LIAS, NDUFB4, MIR196B, ACTN3, MIR3646, FANCB, CHRNE, KPNA3, ATP6V0E1, NXN, IRAG1, SLC66A2, INO80C, MRS2, BMERB1, CCDC88C, CDKN2A, MAFG-AS1, HPCAL4, PPP6R2,
BCL2L2-PABPN1, CLDND1, CDC42EP2, UQCC6, GLG1, ARHGEF18, MIR4269, ALG10B, LY9, ERFE, MAFK, INTS10, CEP135, HTR2B, DDB2, AMD1, ADTRP, FEZF1, GPRIN1, ABL2, ANKZF1, DAGLA, MED19, CHCHD7, NR0B2,
CDX1, ARL8B, FAM168A, POLR2H, HIRIP3, ZNG1C, KATNAL1, LOC283710, BCAP31, ACE, MIR146A, GJA1, GPR55, NYAP2, NPRL3, ERG28, MTCH2, EOGT, CCDC186, PCDHGB1, IQSEC2, NDUFA10, KDELR3, EDA2R, PARP2,
HSPA9, CDT1, NCAPG, OR51B5, GDI2, KLC4, COASY, PLAU, CAMK2N1, DCTD, BCL2A1, ATF7IP, NCS1, CD53, PARP11, PAQR4, EGLN2, SLC60A1, MIR155HG, GMPPA, CCDC30, LOC100507424, CTU1, DORIP1, GBA1LP,
CDK5RAP2, MIR1469, EVA1A, DIP2A, C2CD3, GAS7, MIR4285, ASB9P1, NTPCR, DHODH, CNDP2, OPRL1, AIP, NARS1, PLCB2, MIR3199-1, C8orf44, KRTAP5-5, CASTOR1, CARNMT1, LRRC23, NDNF, DNAH7, NCAPG2, HTR5A,
LOC100506990, ANKS1A, PIK3CG, PCBP1-AS1, MYH7B, NPEPPS, DNAH3, JPX, FBXL16, GK5, GJB1, CDC34, ARMCX2, MANEA, ANKEF1, TEKTL1, MIR1307, FAM169A, FSTL3, CCDC71L, NUP37, HEMK2, GRHL3, GRAP2, CCDC178,
C11orf96, ABCA15P, CHD3, CD27, LRRC75B, GON7, MRM1, AGBL3, COLEC11, GGN, LOC100128682, PIGF, FAHD1, ADRA2C, NRP1, AVPI1, BTBD3, ARIH2OS, GM2A, MANF, MIR548Z, DNAL4, ANO3, C11orf65, ADGRF3,
NAPEPLD, CNPY4, GRIA4, ESD, CYB5R4, EFR3A, DPYSL2, NLGN2, DPP9, KATNAL2, PRKAR2B, FXYD1, ID2, EDA, CFAP69, NID2, MANEAL, COLGALT2, PLEKHG4, AQP8, SGF29, KLF11, AMER1, DRG1, EHMT1,
GLI1, ARGLU1, NPBWR1, MAOA, CAPN15, MRPL41, DMWD, ARSJ, MIR1185-1, PHLPP2, MPG, CATSPERD, GOLPH3, MUC1, CHRNA2, ACTMAP, ABCA3, KANSL1L, DGCR2, ARHGEF10L, CYFIP1, ODC1, AP4S1, UQCC4, LIG1,
ATP2A2, GIPC2, VXN, ANGPTL8, MIR661, ATP5PB, MIR26A1, GPRC5C, NME6, COL1A1, PMS2, CYB561D1, GRIK5, LMTK2, MIR1205, PIAS3, CALCOCO1, IGFBP6, ICA1, ADCY8, AIFM2, IPMK, NAT10, CCR4, FBXL17,
LIG3, GNAQ, ITPR3, ARPC2, IL17RA, NLN, LAS1L, ACHE, FGG, FKBP1A-SDCBP2, CDR2L, IFT43, CUZD1, EPHA5, ACSM3, BPI, POLA2, FHL2, LRP5, PREX2, GLB1L, GPSM2, NFATC2, NOTCH2NLA, APOL6,
MICU2, PLCB3, AMPD2, HTR1B, ALDH2, CSF2RB, EIF3B, MIR1245A, LIPE, LCN12, MARCHF8, ORC6, C11orf52, KPNA6, ABHD6, CSF3, CEP120, BABAM1, NKAPL, EDC3, GSTM1, API5, IRS4, KAZALD1, EXOSC3,
GPR148, NCOA1, NOD2, EFCAB12, ORC4, CHMP2B, CYB5A, AKNA, CDV3, ATG4B, H2BC5, ADAM22, MFSD1, GUCY1B1, DOCK1, LRRTM3, CACNA2D2, NUBP2, LMLN, H2AC4, DHX38, HNF4A, FAM53C, COG7, MIR2276,
MIR17HG, SLC75A1, LOC644838, INPP4A, MYNN, DGKQ, MIR128-2, RUMY1, MIR4785, DYNC1H1, NHP2, EPRS1, KCNA4, MRPL44, ID1, BCL7B, GSKIP, FMC1, MSTO1, MTUS1, CEP128, DLX6, HUS1B, LDB1, EXT2,
GTF3C3, EEF1A2, HUNK, ADRM1, FBXO10, IL24, CCDC86, KLF7, PRKACB, FAM227B, OCRL, POM121L2, H1-5, AUNIP, DNPEP, PHKB, CEND1, FKBP7, BTN2A2, KCNQ1OT1, CA9, ENO1, CEP192, CD40, CFDP1,
LRG1, NASP, LRRC36, PCGF3, PNPLA4, LIN54, OSBPL3, ATP5IF1, ASPA, IFNAR1, NOTCH3, PFN2, PDGFRA, FCGR2B, ATP1A3, HIPK1, PRORSD1P, CCDC169-SOHLH2, BCL3, GTPBP1, AMOTL2, GATA1, ADIPOR2, ISLR2, KCNMB4,
HCFC2, NMI, ANXA8, LMAN2L, MIR3651, CACNA1C, JMJD7-PLA2G4B, HMSD, DHRSX, BCR, PINK1, C2CD2L, ACTR8, NIM1K, NPNT, IGF1R, BRD10, ECHS1, COL22A1, FOXJ3, ABCA11P, CXCL3, METTL6, PDCL3, DENND5B,
CDCA5, PAM, GNPNAT1, LGMN, ERCC8, PJVK, CADM4, ARHGAP44, AQP11, CCDC184, MIR376C, PDLIM3, SLC71A2, CLNS1A, HPS1, KCNV1, EIF4A1, CCDC146, MPST, MMP17, BLVRB, LOC100499194, CHAF1B, ENTPD2, ARID4A,
LTC4S, LARS1, FUZ, GUCD1, DNAJC9-AS1, H2AC21, MIR573, ITGB2, LOC100132356, CHP1, FAM167B, CRPPA, BBOF1, PDCD2L, MIR4489, SACK1H, NOG, PHF19, BICRA, PENK, NBEAL2, ACAA1, CCDC171, NDUFB1, PRKAR1B,
LDHD, PARP15, DNER, HSPA12A, ANKRD1, DMAC2L, LHFPL2, ACP3, NDUFAF6, CLK3, EPAS1, HLCS, MYD88, CFAP210, LOC100130872, FNTB, PMP22, CYP2S1, LOC284023, ADCK2, PHTF1, DTWD2, FOXF1, ADAMTS3, MARCHF1,
BNIP1, IER3IP1, GBE1, ADCY4, LRRC46, IDH3B, GSTT1, INHBB, GTF3A, CST5, IGFALS, CMC2, CCNO, MIR4761, HEATR5B, C18ORF21, MON2, ARHGAP10, ATG3, BICC1, COPS8, FLVCR1-DT, ATAD2, GSTO1, CTPS2,
CTDSPL, MYCBP2, PABPC1, HMOX2, HEY1, NEDD4L, MSRB3, NUCB1, CPNE4, H2AZ1, CCSAP, FAM3A, CD200R1, PPP1R14A, NXPE3, PBX2, BAG3, CCL24, LOC339803, HDAC11, GPATCH2, LOC642852, METTL5, MRPL49, AAAS,
PARVA, CTAGE7P, IL27, BACE1, ASRGL1, CHST8, MAPRE2, PLXNB3, LRRC8C-DT, ABHD2, ACOT13, CAPG, MIR4531, GPATCH1, KRT3, MRPL34, HERC2, IGFBP5, CXCR4, BMP1, ADAMTS1, PDXDC1, FOXL2, CTNNBL1, MFSD2A,
GSTP1, PRMT5, LOC100130691, BNIP3L, LSM1, AQP4-AS1, LRRC8E, KCNK3, ELAC2, DNAH14, DNAJC16, NUDT2, GOLGA4, MIR374A, CDIP1, DLGAP3, NUDC, EFNA2, CDKN2B, CCDC85A, NPY, SHLD1, POC1B-GALNT4, LSM6, PROC,
MIRLET7A1, CIRBP, PPIB, FER, MRNIP, ADSS2, ELOF1, EFHD2, KYNU, LOC151475, B4GALNT4, IL6, MSH3, GTF3C6, CACNG6, NELFE, IARS2, MYOM1, MACF1, FAHD2A, OSTM1, BASP1, ARF6, GPC6, IPPK,
GALNT2, MYL4, GRK3, CHRNB1, MIR193B, KLHL26, DNAH1, PRMT2IP, C9orf85, LOC100128361, ISG15, MPHOSPH8, MAP3K7CL, MAP1LC3A, OSBPL9, MTHFS, HACD1, LOC100288069, MIR19B1, CD5, MIR1286, H2AJ, TEPSIN, BMP3, MIR574,
CSTF3, GXYLT1, RTL6, FILIP1, LPAR2, ATP11C, FJX1, H2AC11, ADCY6, PJA1, CRYBB2P1, MAPKAP1, CENPE, BEX2, GPBAR1, PIK3CD, MIF, KCTD19, NIFK, PCDH20, LINC02908, ALDH1B1, PGGHG, BRINP1, L1TD1,
ANKRD13B, MIGA1, MSH2, MIR26B, KASH5, LOC100130987, CFAP77, ITGA4, LMNTD1, HDAC10, CD274, HS3ST4, FBXO32, ERH, P3H2, CEBPB, AGTPBP1, FZD9, MAN2A1, CSF2RA, MAP3K10, LOC100506368, MIR759, ATF3, PPP1R3A,
PHGDH, CNEP1R1, NMU, GALNT12, GLOD4, CLDN12, CYGB, MAGT1, ITGAV, LARP4B, MIR5047, MIR3150B, CTSH, CEP57L1, GALM, ANXA1, ELF3, LKAAEAR1, COL18A1, PHAX, NCAM1, KIAA1191, ELMOD1, GABRG2, CHRNA9,
ISG20L2, FGD4, ERBIN, ATAD3B, ATXN1, NUSAP1, EPB42, PHOX2B, FBXO27, PEX2, MLH1, BCL2L11, NEK10, C2orf81, ASCL2, CSAD, GRM7, CDK14, ABCC1, FER1L5, CTNS, H2AC25, ABLIM2, FXYD3, ENG,
ECT2, MTMR6, NR4A1, CD96, ARFRP1, MTRF1L, ATP8B5P, NIBAN1, ERAL1, EHD1, LPIN2, KCTD12, ACAD8, CTBP2, ORC5, HPRT1, FOXL2NB, LPXN, HDAC4, ATF6B, C9orf40, CPSF1, AUH, MIR4443, ATP5PD,
LOC285847, ELL, APOLD1, PCSK7, MCM4, PAK5, GALR2, DNMBP, C9orf72, ARHGAP5-AS1, PDZRN3, MRPL10, LOC100506585, DCPS, DAZAP2, CEBPG, LOC100271832, NXPH2, KIF15, KAT8, KAZN, DERL2, IL34, HLA-DQA1, HIGD2B,
NOP10, C7, INPP5D, ABRAXAS2, AGPS, MT1G, CCDC82, ANKRA2, ARID3C, KBTBD3, C19orf33, GPR15, DLG1, ABCC5, LVRN, EME2, AASDH, EPS8, PERP, FAS-AS1, DESI2, CNTN4, INGX, DCLRE1C, LUZP6,
CYP2R1, NAP1L1, PIAS1, PHLDA1, DAPP1, OXSM, POLRMT, GALK2, CCDC92, FAM43A, CD28, ACTN1, CCNL2, PLPP3, PKDCC, DNAJB6, PRMT2, OPHN1, CASC15, LOC100507053, PES1, NT5E, MIR298, LOC728392, POLE3,
DYNLL1, CCDC24, ILRUN, DOP1A, ZNG1B, LGALS12, MAPK8, NDUFV2, LCMT2, HDHD5, LOC339874, HNRNPC, CCIN, ARHGEF25, IFIH1, ACADSB, ATP8A1, LOC644656, MAB21L3, MIR4697, MEA1, IER5L, NT5DC3, KANK2, FAM222A,
CCDC51, L3MBTL2, GALNT14, FUT8, LETM2, DGKG, B3GLCT, KNOP1, MYPOP, MIR24-2, MYH10, EDN2, GDAP2, TRIR, GTF2IRD2B, DGKE, DYRK1A, MAGOHB, PIH1D2, ATG10, MIR4732, MARK3, AGFG1, CNR1, MRPL32,
NDUFAF7, LCT, EIF1AY, CRIP3, ARHGAP12, LACTB, ERMP1, ADRB1, PARVB, IER3, COA5, CYP4V2, GYG1, CREB3L2, FLVCR1, EIF4E, IL11, PRCP, ELAVL2, PCDHGB6, ADPRS, DPY19L2, KANSL3, ARHGAP19-SLIT1, IL1R2,
HOXB4, KLHL20, CHMP7, MAML3, FANCL, PELP1, LINC01588, FABP5, HTR2A, CKS1B, FOXC1, LOC100268168, CATSPER3, FBXL15, MCM5, HSD11B1L, PI3, CDKN1C, ASNSD1, PCBP1, MTFR2, ACY1, OR2AK2, CPPED1, ARTN,
BSN-DT, DUSP14, MIR150, NUDT11, ATIC, KIF20A, GCC1, PARP4, KRTAP5-1, DCTPP1, MARK4, GAL, MIR3167, CMTM8, LYRM1, BAIAP2L1, GAREM1, FES, PAFAH1B3, HOXC10, EIF4E3, PHLDB1, PLPPR4, MFSD6, IDUA,
MCM10, CYLD, BMS1P4, PPWD1, KHDRBS2, APOF, PDE3B, ILF3, CCDC17, CD7, COG1, HNRNPR, FAM91A1, ATP2B4, BTN2A3P, PIGS, GDF2, NES, MEAF6, MIR1293, NSRP1, ANAPC2, MORC2, POP7, GUCY1A1,
PLPBP, NAPRT, ERCC6L2, NEK2, CSPP1, ZNF473CR, BUB3, PLD1, FAM86HP, MSLN, GOLGA8B, MIR3197, LCK, MIR378D2, IK, HOMEZ, NANP, CACNA1B, ITGB5, MYO1A, LRRC26, CYP7B1, GALT, ETFB, FAM110C,
DPH1, CEP112, ISL2, LOC286083, PFKFB1, ANKRD53, PARP12, CDCA7, GALNT10, CRLF3, BAGE, CDK19, HMGB1, BAD, POFUT3, DQX1, CKS2, CALML4, APOA2, EFNA4, ZFTA, MIR762, PLCXD3, ANXA6, PHYHIP,
EXTL2, DUSP8, DNTTIP1, NSUN5, ACSS1, CPD, EIF3I, LMF1, CRTAP, NEXMIF, EPHA10, CDC37L1, EEF1G, ANKS3, GOLGA1, EFTUD2, CLRN2, HSD17B2, ACTG1, GPAT4, MIR449B, IZUMO1, ATP5MJ, PALB2, GPM6A,
LOC391322, ATOH8, HDAC6, HAND2-AS1, LOC152225, MTIF2, M6PR, IRX2-DT, IDI2-AS1, CCDC8, CUL4B, NUDT21, CNN3, LOC728024, INO80D, CCDC7, MDH1B, C11ORF48, DBF4, WASHC2A, DACT3, FAM161A, CRH, EVI2A, EXOC7,
MACROD2, EFCAB8, AP3M1, FKBP1B, LAMB2, GSK3B, COL9A3, LOC100505622, FBXW4, ATXN10, PAPSS1, CTTNBP2NL, OXA1L, BCRP2, PCSK1, NAPG, NDUFV3, MIR3143, BRCC3, CFAP65, KIRREL3-AS3, MIR1207, EDN3, NIBAN2, PAX8,
GNB3, GALNT5, LINC00479, FOXO1, NPTN, ATG4A, CHST7, LAMC2, H4C1, DISP2, PIK3R1, LOC389332, MRPL43, COA4, ODAD1, RELCH, INTS1, CCDC69, CERS3, FAM110A, MERTK, LOC100131496, BCL11A, ERLIN2, DACT1,
MUC2, NKPD1, OPTC, EML2, H1-0, ANTXR1, ESPL1, DRC2, LRPAP1, MIR4453, DUSP22, F7

Link: http://www.ncbi.nlm.nih.gov/gene/4601
